EXTL3
Homo sapiens, Enrichr library BioPlex 2017

Set type: proteins that physically interact with the named protein or belong to its complex
Resource: http://bioplex.hms.harvard.edu/

Genes (15):
- LPAR1 (lysophosphatidic acid receptor 1)
- HTR2C (5-hydroxytryptamine receptor 2C)
- PPP6R2 (protein phosphatase 6 regulatory subunit 2)
- MPPE1 (metallophosphoesterase 1)
- SLC39A5 (solute carrier family 39 member 5)
- SPPL2B (signal peptide peptidase like 2B)
- DEFA6 (defensin alpha 6)
- SCARA3 (scavenger receptor class A member 3)
- HTR3A (5-hydroxytryptamine receptor 3A)
- ADGRE5 (adhesion G protein-coupled receptor E5)
- CHRND (cholinergic receptor nicotinic delta subunit)
- IPPK (inositol-pentakisphosphate 2-kinase)
- WBP1 (WW domain binding protein 1)
- CD79B (CD79b molecule)
- SV2C (synaptic vesicle glycoprotein 2C)
